GO term: basal body patch
Species: Sus scrofa
Database: Gene Ontology annotations
Description: The region in the apical portion of multiciliated epithelial cells where the ciliary basal bodies cluster.
Identifier: GO:0120220
Synonyms: centriolar patch
Parent terms: is a cellular anatomical structure; part of apical part of cell
Aspect: cellular component
Evidence codes: IEA electronic annotation

Genes annotated directly (1):
- ACTG1 (actin gamma 1): located in, IEA
